# acrodermatitis

Organism: Mus musculus
Source: Alliance of Genome Resources disease annotations
Evidence codes: IEA electronic annotation

A dermatitis that selectively affects the hands and feet.

Associated genes (1):
- Ccl20 (C-C motif chemokine ligand 20): marker via orthology, IEA based on CCL20 (Hsa)

Further genes annotated to more specific terms (1):
Slc39a4

Identifier: DOID:2722
Synonyms: acrodermatitides; Acrodermatitis Papulosa Infantum; Acropapulo Vesicular Syndrome; acropapulo-vesicular syndromes; childhood papular acrodermatitides; Childhood Papular Acrodermatitis
Parent terms: is a dermatitis; is a Skin Abnormalities
Child terms with annotated genes: acrodermatitis enteropathica (1)
